# Intestinal Neoplasms

Organism: Homo sapiens
Source: Enrichr library GeDiPNet 2023
Set type: genes associated with a disease
Resource: http://gedipnet.bicnirrh.res.in/

Genes (21):
- APC (APC regulator of Wnt signaling pathway)
- BAX (BCL2 associated X, apoptosis regulator)
- BCL2 (BCL2 apoptosis regulator)
- CDKN1A (cyclin dependent kinase inhibitor 1A)
- CDKN1B (cyclin dependent kinase inhibitor 1B)
- CTNNB1 (catenin beta 1)
- KCNQ1 (potassium voltage-gated channel subfamily Q member 1)
- KIT (KIT proto-oncogene, receptor tyrosine kinase)
- LMNA (lamin A/C)
- MUC2 (mucin 2, oligomeric mucus/gel-forming)
- NR1H4 (nuclear receptor subfamily 1 group H member 4)
- PDGFRA (platelet derived growth factor receptor alpha)
- PRKCA (protein kinase C alpha)
- PRKCD (protein kinase C delta)
- SDHA (succinate dehydrogenase complex flavoprotein subunit A)
- SDHB (succinate dehydrogenase complex iron sulfur subunit B)
- SDHC (succinate dehydrogenase complex subunit C)
- SMAD4 (SMAD family member 4)
- STK11 (serine/threonine kinase 11)
- WRN (WRN RecQ like helicase)
- XPA (XPA, DNA damage recognition and repair factor)
